# PMC2530868-gb-2008-9-7-r111-S5.xls-Inc Hgu133 AAG-AA-Unnamed 1 TEAD1

Organism: Homo sapiens
Source: Enrichr library Rummagene transcription factors
Set type: gene sets mined from supplementary tables of open-access papers
Resource: https://rummagene.com/

Genes (170):
ADAM10, ADK, ANK3, ARB2A, ARL1, ARMCX5, ATG14, ATG5, ATP6V0E1, B4GALT5, BCCIP, BDH2, BDKRB1, BET1, BEX1, BEX2, BID, BNIP3, CALM1, CASK, CASP4, CASP5, CAV2, CD200, CDA,
CDK19, CDK7, CLK4, CNOT2, COL4A6, COL5A1, COMMD10, COPS8, CPE, CREM, CRIPT, CTNNAL1, DEPTOR, DGUOK, DND1, DNMBP, DRC9, DYNC2LI1, EIF3H, EIF4B, EMCN, ENC1, EPHA5, ERLIN2, FBXO9,
FKBP11, FMOD, GABARAPL2, GATAD1, GGNBP2, GRIK2, GSTA1, GSTA2, GSTA3, GSTA5, GTF2B, GULP1, H3-3A, H3-5, HAPLN1, HEPH, HILPDA, IL6, ITGA2, JARID2, KDM3A, KIZ, LDB2, LITAF, LMO4,
LOXL2, LRRC17, LRRC37A, LRRC37A2, LRRC37A3, LRRC37B, MAB21L1, MACIR, MARCKS, MDH1, METTL3, MNAT1, MOXD1, MRPL42, MSANTD3-TMEFF1, MXI1, MYH10, MYOZ2, NCK1, NCOA1, NRCAM, NRP2, NSA2, NUCKS1, OGN,
OLR1, PBX3, PCDH7, PDGFRL, PEX3, PGRMC1, PIGF, PIGL, PIP5K1A, PMPCB, PON2, PSMA1, PSMA7, PSMC2, PUDP, RABGGTB, RAC2, RAI2, RANBP9, RBP1, RGS10, RIDA, RNF146, RPL23, RPS21,
SALL2, SATL1, SEC22B, SEPTIN9, SERPINF1, SH3BGRL, SINHCAF, SLC18A2, SLC24A3, SLC25A4, SNAI2, SNRPB2, SNX2, SPOCK1, SSBP2, SUPT4H1, THG1L, THUMPD2, TMEFF1, TMEM14A, TMEM158, TMEM243, TMEM41B, TNFRSF11B, TNIK,
TOM1L1, TRAM1, TRAPPC2, TSPAN6, UBE2N, UBE2NL, UBE3A, USP33, VAMP1, VCAN, XRCC4, YAF2, ZMYM6, ZMYND8, ZNF770, ZNG1A, ZNG1B, ZNG1C, ZNG1E, ZNG1F

Study: PMC2530868
